Organism: Homo sapiens
Source: miEAA, NPInter mature

microRNAs (1):
- hsa-miR-9-5p

microRNA set: NONHSAG030870
